Disease: peroxisome biogenesis disorder 10A
Species: Rattus norvegicus
Database: Rat Genome Database disease ontology annotations
Description: A Zellweger syndrome that has material basis in homozygous mutation in the PEX3 gene on chromosome 6q24.
Identifier: DOID:0080484
Synonyms: PBD10A; peroxisome biogenesis disorder 10A (Zellweger)
Parent terms: is a peroxisomal biogenesis disorder; is a Zellweger syndrome
Evidence codes: ISO sequence orthology

Genes annotated directly (1):
- Pex3 (peroxisomal biogenesis factor 3): ISO from OMIM; ISO from ClinVar PMID:17576681
